Organism: Homo sapiens
Source: RegNetwork

Targets (2):
- AQP2 (aquaporin 2)
- MITF (melanocyte inducing transcription factor)

Regulator: CREB3L2 (cAMP responsive element binding protein 3 like 2)
